Organism: Mus musculus
Source: Enrichr library Allen Brain Atlas
Set type: genes expressed above or below the brain average in a brain structure
Resource: http://www.brain-map.org/

Up-regulated or higher (301):
Abca1, Abca9, Adamts14, Adamts3, Agtr2, Ak8, Ankrd16, Ankrd9, Ap1ar, Arhgap9, Armc3, Asah2, Asb17, Atp5mf, B3galt5, Batf, Bcas1, Bcl2, Blvra, C11ORF73, C17ORF58, C17ORF99, C1ORF159, C2cd2, C3ORF20,
C3ORF62, C5ORF47, Card9, Cast, Ccdc110, Ccna2, Cd151, Cda, Cdca7, Cdx4, Cenpl, Cep290, Cgnl1, Chd9, Chodl, Chpf, Cidec, Clec4n, Cmc1, Cmpk2, Cops9, Coq10a, Cpne3, Cpvl, Crygn,
Cst8, Cyb5r2, Daxx, Ddx10, Ddx47, Ddx59, Dffa, Dhrs13, Diaph1, Dis3, Dmp1, Dmrt3, Dqx1, Eaf1, Eci2, Eif1ad, Elmod2, Epc2, Eral1, Erich1, Ermp1, Esrp2, Esyt1, Evpl, Fam120b,
Fam8a1, Fbln7, Fbxl18, Fbxo24, Fbxo40, Fbxo5, Fbxw10, Fchsd2, Fermt3, Fes, Gal3st1, Ganc, Gcsh, Gdap2, Gem, Gemin7, Glrx, Glyat, Gmpr, Golt1a, Gpr107, Gpsm1, Gstm3, Gucy2d, Gsr,
H1f6, Hars1, Hat1, Hccs, Helq, Hgsnat, Hhatl, Hibch, Hmgxb4, Hoxc10, Hpn, Hspb2, Idua, Igsf10, Il13ra2, Il1rl1, Ino80d, Ints2, Itga2, Itga9, Itpr2, Jak1, Jkamp, Kbtbd3, Kcnj14,
Kcnmb1, Kcnq4, Kcnrg, Kctd10, Kctd15, Khk, KIAA0586, Klk14, Krt13, Lipa, Lmod2, Lpcat2, Lrp5, Lrrc26, Lsm3, M6pr, MAGEA11, Mbnl1, Med21, Megf11, Mep1b, Mogs, Mphosph9, Mrm1, Mrpl22,
Mrpl37, Mrpl46, Mrpl47, Mrpl54, Mrps2, Ms4a5, Msh2, Mtap, Mtf2, Mtm1, Mtor, Muc5b, N4bp2, Nbas, Ncf1, Ndufs6, Nectin4, Nek9, Nhs, Nif3l1, Nipbl, Nol9, Nrg3, Ooep, Or4c3,
Orc1, Ostf1, P2rx6, P2ry2, Pals1, Paqr4, Pard3b, Parp2, Parva, Pcyox1l, Pde11a, Pde12, Peds1, Pemt, Pfn3, Phf6, Phox2b, Phtf1, Pias4, Pigo, Pkn3, Plcd4, Plscr5, Pms2, Polg2,
Ppig, Ppl, Ptpmt1, Qtrt2, Rabl2, Rad1, Ramac, Rasip1, Rbak, Dsc1, Recql, Rgr, Rhbdd3, Rhof, Rnaseh2c, Robo1, Rpgrip1l, Rpp30, Rxfp2, Saxo6, Scamp1, Scamp2, Scaper, Scrn2, Sdf2,
Sec31a, Sele, Sem1, Senp5, Serpine1, Sftpc, Shisal2b, Slc25a30, Slc27a2, Slc38a9, Slc45a4, Slc6a4, Smad6, Smc1a, Smc6, Snip1, Snrnp25, Sowahd, Spdya, Spr, Ssbp1, Surf2, Tab3, Tal2, Tapt1,
Tas1r1, Tbc1d5, Tceal7, Tcf15, Thnsl1, Thrsp, Timm8a1, Tmem126b, Tmem207, Tmem43, Tmem81, Tmem86b, Tmem87a, Tmprss12, Tnfsf13b, Tnni1, TPD52L3, Traf3ip3, Trex2, Triap1, Trim72, Tsen15, Tsks, Ttk, Ttc36,
Tti2, Tuft1, Tyw1, Tyw2, Ube2l6, Ube2v2, Ubr1, Ufd1, Unc5cl, Uts2, Vamp3, Vash2, Vipr2, Vsx1, Wdr59, Wdr81, Zc3hc1, Zdhhc1, Zfp511, Zfp654, Zmat1, Zmym1, ZNF420, ZNF449, ZNF454,
ZNF566

Down-regulated or lower (300):
1700024G13Rik, Acmsd, Actl7b, Actn2, Acvr2b, Adam30, Adamtsl1, Adarb2, Adgrv1, Aebp1, Alg9, Ankrd1, Ano2, Arhgap42, Arl4a, Arpc2, Bcl9, Bex4, Bnip2, Boll, Bpifa1, Bpifa3, Bpifb2, C11ORF85, C14ORF119,
C16ORF78, C17ORF104, C1ORF95, C1qtnf2, C1qtnf6, C3ar1, C3ORF52, C4ORF36, C6ORF15, Capsl, Catsperg2, Cbx7, Cby1, Ccdc134, Ccdc180, Ccr8, Cdc42ep2, Cdc42ep4, Cdc6, Cdh1, Cgref1, Cideb, Cldn4, Cmklr2, Cndp1,
Cntnap3, Col8a1, Col8a2, COMMD3-BMI1, Cox4i2, Cpne2, Cpne5, Cpne7, Crabp2, Crip1, Crybb2, CSHL1, Ctsh, Cys1, D2hgdh, Dapk2, Dapl1, Dcdc5, Dennd10, Hrh2, Dnase1l3, Dnmt3l, Dph3, Dppa2, Dscam,
DUSP13, Dusp2, Eif4enif1, Epsti1, Exoc6, Fam181b, Fancb, Fancc, Fancl, Fbp2, Fbxw4, Fcgr2b, Fer1l5, Fgd6, Fos, Fosb, Foxg1, Frmpd2, Fsd2, Fxyd1, Fzd2, Garin1b, Gata3, Gata6, Gemin4,
Gfpt2, Glce, Gldc, Gpr142, Gsx1, Gtsf1l, Hacl2, Hnf4g, Hook1, Hoxb1, Hpcal4, Hspa12b, Hyal1, Id2, Ifne, Ifrd2, Il16, Itga1, Itgae, Kcne5, Kcng3, Kcnh6, Kcp, Klf6, Klrb1,
Krcc1, Lama4, Lcn10, Lcn6, Lhfpl1, Lhfpl2, Lingo2, LOC100129924, Lrrc52, Lrriq4, Lrrk2, Ltbp1, Lysmd3, Marveld1, Med7, Meig1, Mfge8, Micos10, Mkrn1, Morn2, Mrgprx2, Mtfr1, Mycbp, Mycbpap, Myl12b,
Myo1e, Myod1, Myom3, Necap2, Nek8, Nfkbil1, Nlrc5, Nlrp12, Nos3, Npas2, Nt5c, Nt5dc3, Nudt6, Nupr1, Olah, Omp, Opn3, Or10a2, Or10q1, OR1L6, OR1S1, OR2T8, Or4m1, Or51d1, Or56a3,
Or56a4, OR5J2, Osgep, Oxgr1, P2rx2, Pamr1, Pcca, Pcdhac1, Pcolce, Pdcd1, Pdp2, Pgk2, Pkp4, Pla1a, Plac1, Pnrc2, Poglut2, Pon2, Pou5f1, Ppef1, Ppef2, Prdm6, Prkaa2, Prph2, Psmb10,
Ptx4, Rassf1, Rbm39, Rbm4b, Rcn1, Rfesd, Rfx2, Rgs8, Rin1, Rnf186, Rnf2, Rpl30, Rpl3l, Rsad2, Samd11, Sap30bp, Scn3b, Sec31b, Sema3g, Senp1, Serpinb11, Sestd1, Sh3bp2, Shisa2, Slc12a7,
Slc13a2, Slc16a7, Slc1a3, Slc22a15, Slc25a18, Slc25a38, Slc25a43, Slc25a47, Slc4a1ap, Slc66a2, Slc6a3, Slc7a13, Smagp, Spns3, Steap3, Ston1, Stra6, Suclg2, Susd5, Syce1, Syt5, Syt8, Taar5, Taar9, Tbc1d21,
Tcp11l2, Tdp1, Tent5b, Tfap2d, Tgfb2, Themis, Tmem119, Tmem164, Tmem171, Tmem176b, Tmem179b, Tmem236, Tmem239, Tmem47, Tmem53, Tmem95, Tnfaip8l1, Tnfrsf8, Tom1, Tph2, Tpsg1, Trem1, Trib3, Trp73, Tspan10,
Tspan15, Ttll6, Ucp1, Uggt2, Ugt1a1, Ugt2b5, Uhrf1, Umod, Unc5d, Unk, Uqcrq, Usp12, Vangl1, Vax1, Vwa3a, Wdr86, Zbtb8a, Zbtb8b, Zdhhc11, Zfp354a, Zfp667, ZNF286A, ZNF616, ZNF778, Zswim3

Set: intermediate stratum of r3Tr
